Gene list: PMC3906957-1471-2164-15-72-S5.pdf-8-IRF8 IRF8
Species: Homo sapiens
Database: Enrichr library Rummagene transcription factors
Study: PMC3906957
Set type: gene sets mined from supplementary tables of open-access papers
Resource: https://rummagene.com/

Genes (12):
JAG1, ITGA5, ISG20, KCNMA1, LGALS3, KRT18, KCNN2, KIT, KRT8, ISG15, DHX58, LINGO2
